PHAX (Homo sapiens): relations recorded in curated interaction databases

PHAX interacts with ABT1 (BioGRID) [PMID 33961781]; ACTC1 (BioGRID) [PMID 30890647]; ADNP (BioGRID) [PMID 35831314]; ANKHD1 (BioGRID) [PMID 35271311]; ASPSCR1 (IntAct/BioGRID) [PMID 21900206]; BCOR (BioGRID) [PMID 35271311]; BRD4 (BioGRID) [PMID 32416067]; CALD1 (BioGRID) [PMID 22863883]; CAND1 (IntAct/BioGRID) [PMID 21145461]; CAVIN1 (BioGRID) [PMID 35831314]; CDC42 (BioGRID) [PMID 31478661]; CHD8 (BioGRID) [PMID 35271311]; CIAO1 (BioGRID) [PMID 23891004, 37689310]; COMTD1 (BioGRID) [PMID 33961781]; COPS2 (BioGRID) [PMID 35831314]; COPS3 (BioGRID) [PMID 35831314]; COPS5 (BioGRID) [PMID 35831314]; CTBP2 (BioGRID) [PMID 30585266]; CTCF (BioGRID) [PMID 35831314]; CUL3 (IntAct/BioGRID) [PMID 21145461]; DDA1 (BioGRID) [PMID 37689310]; DDRGK1 (BioGRID) [PMID 32807901]; DDX20 (IntAct/BioGRID) [PMID 28514442, 33961781]; DDX39B (BioGRID) [PMID 35271311]; DNAJA1 (BioGRID) [PMID 35831314].
PHAX interacts with DPF2 (BioGRID) [PMID 28533407]; DPYSL5 (BioGRID) [PMID 35831314]; EEF1A1 (BioGRID) [PMID 35271311]; EIF4B (BioGRID) [PMID 22939629]; ELAVL2 (IntAct/BioGRID) [PMID 28514442, 33961781]; EP300 (BioGRID) [PMID 33742100]; EWSR1 (BioGRID) [PMID 24999758]; FAM20B (IntAct/BioGRID) [PMID 26496610]; FBL (IntAct/BioGRID) [PMID 26186194, 28514442, 29568061, 33961781]; FLNB (BioGRID) [PMID 35271311]; FLNC (BioGRID) [PMID 35271311]; FZR1 (BioGRID) [PMID 33306668]; G3BP2 (BioGRID) [PMID 35831314]; GADD45G (IntAct/BioGRID) [PMID 21900206]; GEMIN7 (BioGRID) [PMID 33961781]; GEMIN8 (BioGRID) [PMID 33961781]; GPS1 (BioGRID) [PMID 35831314]; GRAMD4 (BioGRID) [PMID 34841685]; GRB7 (IntAct/BioGRID) [PMID 21900206]; H1-2 (BioGRID) [PMID 35831314]; H1-4 (BioGRID) [PMID 33961781]; H2AC14 (BioGRID) [PMID 35831314]; H3-3A (BioGRID) [PMID 35831314, 36089195]; H3-3B (BioGRID) [PMID 35831314, 36089195]; H3C13 (IntAct/BioGRID) [PMID 26496610].
PHAX interacts with H3C14 (IntAct/BioGRID) [PMID 26496610]; H3C15 (IntAct/BioGRID) [PMID 26496610]; HADHB (BioGRID) [PMID 35831314]; HNRNPC (BioGRID) [PMID 33961781]; HNRNPCL1 (BioGRID) [PMID 33961781]; HNRNPUL2 (BioGRID) [PMID 33961781]; HSP90B1 (BioGRID) [PMID 22863883]; HUWE1 (BioGRID) [PMID 26344197]; JUN (IntAct) [PMID 25609649]; KPNA1 (IntAct/BioGRID) [PMID 26496610, 33961781, 35271311]; KPNA2 (BioGRID) [PMID 33961781, 35271311]; KPNA3 (BioGRID) [PMID 35271311, 35831314]; KPNA4 (BioGRID) [PMID 35271311]; KPNB1 (BioGRID) [PMID 35271311]; KRR1 (BioGRID) [PMID 33961781]; LARP7 (BioGRID) [PMID 26725010, 29845934]; LIMD1 (BioGRID) [PMID 35271311]; LIN28A (BioGRID) [PMID 24778252, 33961781]; LIN28B (BioGRID) [PMID 24778252, 33961781]; LMNA (IntAct/BioGRID) [PMID 29568061]; LRRFIP1 (BioGRID) [PMID 35831314]; LUC7L2 (BioGRID) [PMID 35831314]; LUC7L3 (BioGRID) [PMID 35831314]; MAP1B (BioGRID) [PMID 35831314]; MEPCE (BioGRID) [PMID 29845934].
PHAX interacts with MKNK1 (IntAct/BioGRID) [PMID 21900206]; MYC (BioGRID) [PMID 35013218]; MYCN (BioGRID) [PMID 35013218]; NAA40 (BioGRID) [PMID 33916271]; NCBP1 (IntAct/BioGRID/HPRD) [PMID 10786834, 24981860, 26496610, 32960270, 35271311, 35831314]; NCBP2 (IntAct/BioGRID/HPRD) [PMID 10786834, 24981860, 26382858, 26496610, 29395067, 32960270 and 1 more]; NCBP3 (IntAct) [PMID 26382858]; NFYA (BioGRID) [PMID 35271311]; NIFK (BioGRID) [PMID 26186194]; NSFL1C (IntAct/BioGRID) [PMID 21900206]; NUCKS1 (BioGRID) [PMID 26344197]; OGT (BioGRID) [PMID 32994395]; PABPC5 (BioGRID) [PMID 33961781]; PAXIP1 (BioGRID) [PMID 22990118]; PCF11 (BioGRID) [PMID 35271311]; PDPK1 (IntAct/BioGRID) [PMID 21900206]; PFKP (BioGRID) [PMID 35831314]; PHB1 (BioGRID) [PMID 27025967]; PTBP3 (BioGRID) [PMID 33961781]; RAB32 (BioGRID) [PMID 33961781]; RAD23A (IntAct/BioGRID) [PMID 21900206]; RAF1 (BioGRID) [PMID 35271311, 36244648]; RAN (BioGRID/HPRD) [PMID 10786834, 35831314]; RASA4 (BIND) [PMID 15574333]; RBM39 (BioGRID) [PMID 28302793].
PHAX interacts with RBM47 (BioGRID) [PMID 33961781]; RBM4B (BioGRID) [PMID 33961781]; RBMS2 (BioGRID) [PMID 33961781]; RC3H1 (BioGRID) [PMID 30209976]; RECQL4 (BioGRID) [PMID 29229926]; REEP4 (IntAct/BioGRID) [PMID 26496610]; REEP5 (BioGRID) [PMID 35831314]; RIOK1 (BioGRID) [PMID 21081503]; RPL10 (IntAct/BioGRID) [PMID 26496610]; RPL7A (BioGRID) [PMID 33961781]; RPS24 (BioGRID) [PMID 33961781]; RPS3A (BioGRID) [PMID 35831314]; RPS6KA1 (IntAct/BioGRID) [PMID 21900206]; RRP9 (BioGRID) [PMID 33961781]; RUVBL2 (BioGRID) [PMID 35831314]; SGK2 (BioGRID) [PMID 15574332]; SKA3 (BioGRID) [PMID 35271311]; SLC3A2 (BioGRID) [PMID 35831314]; SMC2 (BioGRID) [PMID 35831314]; SNORD118 (BioGRID) [PMID 15574332]; SNORD13P1 (BioGRID) [PMID 15574332]; SNRNP200 (BioGRID) [PMID 35831314]; SNRNP40 (BioGRID) [PMID 35831314]; SNRNP70 (IntAct/BioGRID) [PMID 28514442, 29802200, 33961781]; SNRPA1 (IntAct/BioGRID) [PMID 26186194, 28514442, 33961781].
PHAX interacts with SNRPB (BioGRID) [PMID 33961781]; SNRPB2 (BioGRID) [PMID 33961781]; SOX2 (BioGRID) [PMID 34732716]; SPATS2 (IntAct/BioGRID) [PMID 26496610]; SRPK2 (IntAct/BioGRID) [PMID 32707033]; SRRT (BioGRID) [PMID 24981860, 35271311]; SRSF1 (BioGRID) [PMID 33961781]; SRSF3 (BioGRID) [PMID 33961781]; SRSF7 (BioGRID) [PMID 33961781]; SSRP1 (IntAct/BioGRID) [PMID 26496610]; STK3 (IntAct/BioGRID) [PMID 21900206, 35271311]; TAF6 (BioGRID) [PMID 35831314]; THRAP3 (BioGRID) [PMID 35831314]; TIPARP (BioGRID) [PMID 35439318]; TNFRSF1A (IntAct/BioGRID) [PMID 26496610]; TNFSF11 (IntAct/BioGRID) [PMID 21900206]; TNPO1 (BioGRID) [PMID 35831314]; TRA2A (IntAct/BioGRID) [PMID 26186194, 28514442, 33961781]; TRIM67 (BioGRID) [PMID 36215168]; TSR1 (BioGRID) [PMID 35831314]; TULP3 (IntAct/BioGRID) [PMID 23414517]; UBXN2A (IntAct/BioGRID) [PMID 21900206]; USF2 (BioGRID) [PMID 35271311]; USP9X (BioGRID) [PMID 35831314]; VAV1 (IntAct/BioGRID) [PMID 21900206].
PHAX interacts with WDR5 (BioGRID) [PMID 35831314]; XPO1 (BioGRID/HPRD) [PMID 10786834, 26673895, 35831314]; XRCC6 (BioGRID) [PMID 30585729]; YBX2 (BioGRID) [PMID 33961781]; YTHDF2 (BioGRID) [PMID 35271311]; ZNF148 (BioGRID) [PMID 35271311]; ZNF346 (BioGRID) [PMID 24778252, 33961781]; ZNF703 (BioGRID) [PMID 35271311]; ZRANB1 (BioGRID) [PMID 35944360]; ZWINT (IntAct/BioGRID) [PMID 21900206].
PHAX is in a complex with NCBP1 (CORUM) [PMID 10786834]; NCBP2 (CORUM) [PMID 10786834]; RAN (CORUM) [PMID 10786834]; XPO1 (CORUM) [PMID 10786834].